Flavobacterium psychrophilum JIP02/86: curated Gene Ontology annotations
Source: UniProt-GOA
Evidence codes: IDA direct assay

peptide catabolic process (biological process, GO:0043171)
- dpp11 (Asp/Glu-specific dipeptidyl-peptidase): involved in, IDA PMID:23246913

dipeptidyl-peptidase activity (molecular function, GO:0008239)
- dpp11: enables, IDA PMID:23246913
